Organism: Arabidopsis thaliana
Source: Gene Ontology annotations
Aspect: molecular function
Evidence codes: IBA biological aspect of ancestor; IDA direct assay; IEA electronic annotation; IPI physical interaction

Genes annotated directly (6):
- AHL1 (AT-hook motif nuclear-localized protein 1): enables, IDA PMID:15604740; IEA
- AHL22 (AT-hook motif nuclear-localized protein 22): enables, IDA PMID:19517252; IDA PMID:22442143; IEA; IBA
- AT1G20910 (ARID/BRIGHT DNA-binding domain-containing protein): enables, IPI with GSK1, LBD4 PMID:31806676
- ESC (Putative AT-hook DNA-binding family protein): enables, IDA PMID:19517252; IEA; IBA
- GIK (Putative AT-hook DNA-binding family protein): enables, IDA PMID:19956801; IEA; IBA
- SOB3 (Putative AT-hook DNA-binding family protein): enables, IDA PMID:24218605; IEA; IBA

Genes annotated directly: enables, IEA; IBA (11):
- AT1G14490 (Putative AT-hook DNA-binding family protein)
- AHL18 (AT-hook motif nuclear-localized protein 18)
- AT2G42940 (Putative AT-hook DNA-binding family protein)
- AHL19 (AT-hook motif nuclear-localized protein 19)
- AT5G49700 (Putative AT-hook DNA-binding family protein)
- AHL20 (AT-hook motif nuclear-localized protein 20)
- AT4G12050 (Putative AT-hook DNA-binding family protein)
- AT4G17800 (Putative AT-hook DNA-binding family protein)
- AGF1 (AT-hook protein of GA feedback 1)
- AT4G22810 (Putative AT-hook DNA-binding family protein)
- AGF2 (AT-hook protein of GA feedback 2)

Genes annotated directly: enables, IEA (16):
- AT1G63480 (AT hook motif DNA-binding family protein)
- AT2G33620 (AT hook motif DNA-binding family protein)
- AT4G22770 (AT hook motif DNA-binding family protein)
- AT3G61310 (AT hook motif DNA-binding family protein)
- AT2G36560 (AT hook motif DNA-binding family protein)
- AT1G63470 (AT hook motif DNA-binding family protein)
- AT3G04590 (AT hook motif DNA-binding family protein)
- AT5G62260 (AT hook motif DNA-binding family protein)
- AT5G28590 (DNA-binding family protein)
- AT4G39925 (AT hook motif DNA-binding family protein)
- AT4G17950 (AT hook motif DNA-binding family protein)
- AT4G00200 (AT hook motif DNA-binding family protein)
- AT2G45850 (AT hook motif DNA-binding family protein)
- AT5G46640 (AT hook motif DNA-binding family protein)
- AT4G25320 (AT hook motif DNA-binding family protein)
- AT5G51590 (AT hook motif DNA-binding family protein)

GO term: minor groove of adenine-thymine-rich DNA binding
Binding to a DNA structure formed by the minor groove of adenine-thymine-rich DNA regions. Examples of proteins having this function are AT-rich interaction domain (ARID)-containing proteins.
Identifier: GO:0003680
Synonyms: AT binding; AT DNA binding; AT-rich DNA binding
Parent terms: is a DNA secondary structure binding
